Gene list: PMC6308911-mmc1.xlsx-ENCODE IR IGH NGH-Unnamed 10 INSR
Species: Homo sapiens
Database: Enrichr library Rummagene kinases
Study: PMC6308911
Set type: gene sets mined from supplementary tables of open-access papers
Resource: https://rummagene.com/

Genes (82):
ABCB5 ACAN ACVR2A ADAM33 AKR1B1 ANK3 ANO4 APOL1 APOL2 ASGR1 BMI1 C7 CD1D CD38 CLEC3B COL12A1 COMMD3-BMI1 CYP19A1 DUSP1 DYNC1I1 EFS EPHX2 ETS2 F3 FAM171A2
GABRA5 GDI1 GLIS1 GLYCTK GNG11 GRB14 HOPX HSPB6 HSPB7 HTRA4 IGF1 IGF2BP3 IL17RC ISM1 ITGA3 LGI4 LIN7A LRRC4C MALT1 MTUS1 MX1 MX2 NCKAP5 NTN4 PABPN1
PCDH9 PCMTD2 POSTN RARRES2 RASL11A RPA2 SCN9A SCRN2 SCUBE3 SDK1 SEMA3D SIPA1L1 SLC16A12 SLC24A3 SLC35A3 SLC7A2 ST6GALNAC2 STMN2 STON2 TBC1D1 TCF21 TERF1 TGFBR1 TMEM119 TMEM243
TPM2 TRIL TRIOBP WDR41 XRCC1 ZDHHC20 ZNF704
